# PMC11462941-CAS-115-2947-s001.pdf-87-KLF8_KLF8

Organism: Homo sapiens
Source: Harmonizome dataset Rummagene Transcription Factor Associations 2026
Set type: transcription factor
Association: gene-transcription factor associations from automated text-mining of biomedical literature
Measurement: association by text-mining

Genes (41):
TSTD1, ZNF557, ZNF593OS, FBXO32, COG7, RSL24D1, GALM, SLC44A5, PRKD3, EXOSC10, C16orf46, SLU7, EXOSC5, UBA6, FDXACB1, SLC71A1, NCBP3, WWP2, NFE2L1, MVD, MUS81, SUDS3, CLEC18B, ABHD4, TGM2,
PSME1, FEZ1, CIAO3, TEX14, LARS1, SLC45A1, MRPL42, EOLA2, SELENOW, GALNT8, RASGRP1, RPL30, RNF114, OAZ1, IDH2, KLHL3

Study: PMC11462941
